# regulation of cytokinesis (GO:0032465)

Organism: Danio rerio
Source: FishEnrichr library GO Biological Process 2018
Set type: genes annotated to a Gene Ontology biological process

Genes (14):
aurka, aurkb, brca2, cetn2, cetn4, chmp4bb, cspp1b, e2f7, e2f8, klhl21, rab11fip3, rab11fip4a, rab11fip4b, si:ch1073-266p11
